arnold-chiari malformation
Homo sapiens, Harmonizome dataset HPO Gene-Disease Associations

Arnold-Chiari malformation consists of a downward displacement of the cerebellar tonsils and the medulla through the foramen magnum, sometimes causing hydrocephalus as a result of obstruction of CSF outflow. (Human Phenotype Ontology, HP_0002308)

Link: http://compbio.charite.de/hpoweb/showterm?id=HP:0002308
Set type: phenotype
Association: gene-phenotype associations by mapping disease genes to disease phenotypes
Measurement: association by data aggregation

Genes (30):
- SKI (SKI proto-oncogene)
- CLIP2 (CAP-Gly domain containing linker protein 2)
- POR (cytochrome p450 oxidoreductase)
- PAX2 (paired box 2)
- LEMD3 (LEM domain containing 3)
- LIMK1 (LIM domain kinase 1)
- BAZ1B (bromodomain adjacent to zinc finger domain 1B)
- HMGA2 (high mobility group AT-hook 2)
- GTF2IRD1 (GTF2I repeat domain containing 1)
- ELN (elastin)
- FGFR3 (fibroblast growth factor receptor 3)
- ERF (ETS2 repressor factor)
- GTF2I (general transcription factor IIi)
- SC5D (sterol-C5-desaturase)
- RFC2 (replication factor C subunit 2)
- FGFR1 (fibroblast growth factor receptor 1)
- FBN1 (fibrillin 1)
- TGFBR2 (transforming growth factor beta receptor 2)
- PORCN (porcupine O-acyltransferase)
- GNAQ (G protein subunit alpha q)
- PIK3CA (phosphatidylinositol-4,5-bisphosphate 3-kinase catalytic subunit alpha)
- VANGL1 (VANGL planar cell polarity protein 1)
- FGFR2 (fibroblast growth factor receptor 2)
- FUZ (fuzzy planar cell polarity protein)
- TGFBR1 (transforming growth factor beta receptor 1)
- HRAS (HRas proto-oncogene, GTPase)
- MKS1 (MKS transition zone complex subunit 1)
- TBL2 (transducin beta like 2)
- NOTCH2 (notch receptor 2)
- SALL1 (spalt like transcription factor 1)
